Organism: Candida tropicalis MYA-3404
Source: Gene Ontology annotations
Aspect: biological process
Evidence codes: IEA electronic annotation

Genes annotated directly: acts upstream of or within, IEA (29):
- MRR2 (Mrr2p)
- SUC1 (transcription factor)
- ZCF8 (Zcf8p)
- ZCF39 (Zcf39p)
- ARG81 (Arg81p)
- ZCF31 (Zcf31p)
- TRY3 (Try3p)
- CAS5 (Cas5p)
- AHR1 (Zn(II)2Cys6 transcription factor AHR1)
- CRZ2 (Crz2p)
- TRY6 (Try6p)
- ACE2 (DNA-binding transcription factor)
- UGA33 (Uga33p)
- WAR1 (War1p)
- CZF1 (Zn(II)2Cys6 transcription factor CZRF1)
- DAL81 (Dal81p)
- TRY4 (Try4p)
- BCR1 (transcription factor BCR1)
- LEU3 (leucine-responsive transcriptional regulator)
- ZNC1 (Znc1p)
- FCR3 (Fcr3p)
- FGR27 (Fgr27p)
- TRY5 (Try5p)
- ADA2 (chromatin-binding transcription regulator)
- MET4 (Met4p)
- TAF14 (TATA-binding protein-associated factor)
- SNF5 (Snf5p)
- CTRG_04509 (uncharacterized protein)
- NOT3 (CCR4-NOT core subunit)

GO term: positive regulation of cell adhesion involved in single-species biofilm formation
Any process that activates or increases the frequency, rate or extent of cell adhesion involved in single-species biofilm formation.
Identifier: GO:1900189
Synonyms: up regulation of cell adhesion involved in single-species biofilm formation; up-regulation of cell adhesion involved in single-species biofilm formation; upregulation of cell adhesion involved in single-species biofilm formation
Parent terms: is a positive regulation of cell-substrate adhesion
Regulates: positively regulates cell adhesion involved in single-species biofilm formation
